Gene list: Abnormality Of Prenatal Development Or Birth
Species: Homo sapiens
Database: Harmonizome dataset DisGeNET Gene-Disease Associations
Description: An abnormality of the fetus or the birth of the fetus, excluding structural abnormalities. (Human Phenotype Ontology, HP_0001197)
Link: https://www.disgenet.org/browser/0/1/0/C4025797
Set type: disease
Association: gene-disease associations curated from genetic association studies
Measurement: genetic association by data aggregation from genome-wide association and other genetic association studies

Genes (23):
AKAP9 ANK2 CALM1 CALM2 CAV3 CYP11B1 ERCC2 ERCC3 GTF2E2 GTF2H5 KCNE1 KCNE2 KCNH2 KCNJ5 KCNQ1 MPLKIP NOS1AP RNF113A SCN10A SCN4B SCN5A SNTA1 TRDN
